MYOZ1 (Homo sapiens): relations recorded in curated interaction databases

MYOZ1 interacts with ACTN1 (IntAct/BioGRID/HPRD) [PMID 11842093, 16189514, 32296183]; ACTN2 (BIND/IntAct/BioGRID/HPRD) [PMID 10984498]; ACTN3 (IntAct/BioGRID) [PMID 32296183]; ACTN4 (IntAct/BioGRID/HPRD) [PMID 16189514]; AKAP8L (IntAct/BioGRID) [PMID 32296183]; APP (BioGRID) [PMID 21832049]; BAG4 (IntAct/BioGRID) [PMID 32296183]; BRCA1 (BioGRID) [PMID 25184681]; CEACAM6 (IntAct/BioGRID) [PMID 32296183]; CEP76 (IntAct/BioGRID) [PMID 32296183]; COPS5 (IntAct/BioGRID) [PMID 21145461]; CRX (IntAct/BioGRID) [PMID 32296183]; EIF3F (IntAct/BioGRID) [PMID 32296183]; EXOSC8 (IntAct/BioGRID) [PMID 32296183]; FLNA (IntAct/BioGRID) [PMID 32296183, 32814053]; FLNC (BIND/IntAct/BioGRID/HPRD) [PMID 10984498, 11171996, 11842093]; GOLGA6A (IntAct/BioGRID) [PMID 32296183]; GRB2 (IntAct/BioGRID) [PMID 25814554]; KRT34 (IntAct/BioGRID) [PMID 32296183]; KRT36 (IntAct/BioGRID) [PMID 32296183]; KRTAP12-2 (IntAct/BioGRID) [PMID 32296183]; LDB3 (BIND/HPRD) [PMID 11842093]; LHX4 (IntAct/BioGRID) [PMID 32296183]; LZTS2 (IntAct/BioGRID) [PMID 32296183]; MAGEA11 (IntAct/BioGRID/HPRD) [PMID 16189514].
MYOZ1 interacts with PCNA (IntAct) [PMID 26030842]; PFDN5 (IntAct/BioGRID) [PMID 32296183]; PIAS4 (IntAct) [PMID 32814053]; PLEKHG4 (IntAct/BioGRID) [PMID 32296183]; PNKP (IntAct/BioGRID/HPRD) [PMID 16189514]; PNMA1 (IntAct/BioGRID) [PMID 32296183]; PPP3CA (BioGRID) [PMID 11114196]; PRKAA2 (BioGRID) [PMID 19616115]; SMURF2 (IntAct) [PMID 18157088]; TCAP (BIND/IntAct/BioGRID/HPRD) [PMID 10984498, 11842093]; TRAF1 (IntAct/BioGRID) [PMID 32296183]; TRIM23 (IntAct/BioGRID) [PMID 32296183]; TRIM55 (BioGRID) [PMID 18157088]; TRIM63 (IntAct/BioGRID) [PMID 18157088, 20149877]; USHBP1 (IntAct/BioGRID) [PMID 32296183]; VAC14 (IntAct/BioGRID) [PMID 32296183]; VBP1 (IntAct/BioGRID) [PMID 32296183]; WASHC3 (IntAct/BioGRID) [PMID 32296183]; WWOX (IntAct/BioGRID) [PMID 32296183]; YPEL3 (BioGRID) [PMID 32296183].